# Taf1 (TATA-box binding protein associated factor 1)

Organism: Mus musculus
Source: TFLink, small- and large-scale evidence

Targets (2057):
1700003H04Rik, 1700020L13Rik, 1700029H14Rik, 1700056E22Rik, 2010109A12Rik, 2610008E11Rik, 2610028H24Rik, 3110001I22Rik, 4930433I11Rik, 4932414N04Rik, 4933409G03Rik, 5530400C23Rik, 9930022D16Rik, A330070K13Rik, A630010A05Rik, A930003A15Rik, A930009A15Rik, Aasdh, Aasdhppt, Abca15, Abca4, Abcb4, Abcc1, Abcc3, Abcd3,
Abhd12b, Abhd14a, Abhd3, Abi1, Ablim1, Abr, Abracl, Abt1, Acad9, Acat1, Acin1, Acot12, Acp2, Acp7, Acsm2, Acsm3, Acss1, Actr3, Acyp1, Adam15, Adamts4, Adamtsl1, Add1, Adgrf4, Adgrl4,
Adgrv1, Adh6b, Adk, Ado, Adra1b, Afap1l2, Afdn, Aff1, Agbl5, Agk, Ago1, Ahsa1, AI854703, Akap10, Akirin1, Akr1c20, Aldh18a1, Aldh1a3, Aldh3a2, Alg11, Alg14, Alg9, Alx1, Alyref2, Amd2,
Amhr2, Amotl1, Ampd1, Amy1, Amz2, Anapc1, Anapc5, Ang, Angel2, Ankhd1, Ankrd11, Ankrd13c, Ankrd34c, Ankrd44, Ankrd54, Ano2, Anp32a, Anp32e, Anxa2, Anxa3, Anxa7, Ap1b1, Ap1s2, Ap3m1, Ap3m2,
Ap3s2, Apbb2, Apc, Apela, Aplp2, Aqr, Arap2, Arf1, Arf4, Arhgap1, Arhgap12, Arhgap17, Arhgap18, Arhgap20, Arhgap21, Arhgap30, Arhgdib, Arid1a, Arid5b, Arl4a, Arl5b, Arl6ip5, Armc10, Armc9, Arnt,
Arpc5, Arpc5l, Arpp21, Arrdc3, Arsk, Asap1, Asb14, Asph, Aste1, Atf1, Atg13, Atg2a, Atg7, Atosa, Atp1a1, Atp2c1, Atp5f1b, Atp5mc2, Atp5pb, Atp6ap1, Atp6v0c, Atp7a, Atp8b2, Atp8b4, Atraid,
Atxn1l, Atxn2, Atxn7l1, AU041133, Avl9, Avpi1, AW551984, B2m, B4galnt3, B4galt3, B4galt4, Babam2, Bace1, Batf2, Baz2a, Baz2b, BC035044, Bcar3, Bcas3, Bccip, Bcl2l14, Bclaf1, Bdp1, Bend4, Bfar,
Bin2, Birc6, Blm, Bmal2, Bod1, Bpgm, Bpifb9b, Brca1, Brca2, Brdt, Bst2, Btbd19, Btbd9, Btg2, Bub1b, Bzw2, C030005K15Rik, C1galt1c1, C1qtnf7, C1ra, C1rb, C2cd5, Ca1, Ca14, Cabyr,
Cacfd1, Cacna1f, Cacybp, Cad, Cadps2, Calcrl, Calm1, Calm2, Calm3, Camk1g, Cant1, Cap1, Cap2, Capn6, Caprin1, Capza1, Carf, Cars1, Casc3, Casp1, Casp2, Casp8, Casp8ap2, Casp9, Cat,
Cavin4, Cbll1, Cbx5, Ccdc122, Ccdc170, Ccdc183, Ccdc184, Ccdc186, Ccdc187, Ccdc192, Ccdc198, Ccdc47, Ccdc61, Ccdc70, Ccdc73, Ccdc88a, Ccdc88b, Ccdc92, Ccl27a, Ccl7, Ccna1, Ccni, Ccnt1, Ccpg1, Ccr1,
Ccr4, Cct4, Cct5, Cct8, Ccz1, Cd164, Cd1d1, Cd1d2, Cd209f, Cd247, Cd27, Cd37, Cd3e, Cd3g, Cd8a, Cd9, Cdc25a, Cdc42bpg, Cdc42ep4, Cdc50c, Cdca3, Cdh7, Cdh9, Cdhr4, Cdin1,
Cdip1, Cdk1, Cdk13, Cdk19, Cdk5rap3, Cdkl3, Cdkl4, Cdkn2c, Cdkn3, Cdr2, Ceacam14, Cemip, Cenpe, Cenpi, Cep135, Cep170, Cep20, Cep44, Cep57, Cep57l1, Cep63, Cep89, Cep97, Cerkl, Cers2,
Cfap70, Cfap97, Cfi, Cfl1, Cflar, Chd2, Chd4, Chd8, Chfr, Chic2, Chmp7, Chn1, Chpf2, Ciart, Cip2a, Cirbp, Cited2, Clasp1, Clcn3, Clcn4, Cldn8, Clec4d, Clec4n, Clk1, Clk2,
Cln5, Cmtr1, Cmtr2, Cnksr3, Cnnm3, Cnnm4, Cnot6, Cnppd1, Cntrl, Cog8, Coil, Col27a1, Col5a2, Col6a3, Commd5, Cop1, Coq10b, Coq2, Coro1a, Cox10, Cox16, Cox20, Cox6c, Cox7a1, Cox7c,
Cp, Cpa2, Cplane1, Cpne1, Cpvl, Cr1l, Cr2, Creld1, Cript, Crlf3, Cry1, Cryzl1, Csde1, Csmd3, Csn1s2a, Csrp3, Cstf3, Ct55, Ctdp1, Ctnna3, Ctnnal1, Ctps1, Ctsd, Ctsl, Ctss,
Cul2, Cutc, Cwc15, Cwc27, Cwh43, Cxcr4, Cycs, Cyct, Cyfip2, Cyp27a1, Cyp4a14, Cyp4f13, Cyp4f39, Cytip, Cyyr1, D2hgdh, D3Ertd751e, D430041D05Rik, Dad1, Dapk2, Dapp1, Dbpht2, Dbt, Dcaf1, Dcaf8,
Dcakd, Dclk2, Dclre1a, Dclre1c, Dcun1d3, Ddb2, Ddx17, Defb52, Dennd1a, Dennd1b, Dennd4a, Derl1, Desi1, Dgka, Dgkd, Dgkq, Dhcr7, Dhfr, Dhodh, Dhrs3, Dhx15, Dhx32, Dhx35, Dhx58, Diablo,
Diaph3, Dlat, Dleu7, Dlg1, Dlgap5, Dmrt1, Dmtn, Dmxl2, Dnaaf19, Dnah10, Dnah7b, Dnaja1, Dnajb11, Dnajb4, Dnajc13, Dnajc15, Dnajc21, Dnajc28, Dner, Dnm3, Dnmt3a, Dntt, Dnttip2, Dock2, Dock3,
Dock7, Dpcd, Dpep2, Dph6, Dpp6, Drc4, Drc8, Drosha, Dsc2, Dtwd2, Dtx3l, Dusp14, Dynap, Dync2i1, Dynlt3, Dyrk4, Dzank1, Dzip3, Eaf2, Echdc1, Edaradd, Eddm3b, Eed, Eef2, Efcab3,
Efcab7, Efl1, Efr3a, Eftud2, Egf, Egflam, Egr3, Ehmt1, Eif2b4, Eif3c, Eif3l, Eif4g2, Eif5b, Elovl5, Elp3, Emc3, Emc7, Eml6, Endou, Engase, Enpp4, Ensa, Eogt, Epb41, Epb41l4b,
Epc1, Epn1, Eprs1, Erbin, Erc2, Eri1, Erich6, Esd, Etfa, Evx1, Exoc6, Exog, Exosc3, Exosc4, Exosc9, Ezh1, F12, F2rl2, Fah, Faim, Fam111a, Fam114a2, Fam163b, Fam178b, Fam185a,
Fam193a, Fam20a, Fam20b, Fam228b, Fam3a, Fancc, Fancl, Farp1, Fat1, Fat3, Fbln1, Fbrsl1, Fbxo27, Fbxo30, Fbxo45, Fbxo8, Fcf1, Fdft1, Fen1, Ffar2, Fgf1, Fgfbp1, Fgl1, Fip1l1, Fkbp1a,
Flvcr1, Fmc1, Fmo1, Fn3krp, Fndc3a, Fnip1, Fnta, Foxd1, Foxm1, Foxp1, Fras1, Frat1, Frmd4a, Frmd4b, Frmd5, Frrs1, Fry, Fryl, Fsip1, Fth1, Ftsj1, Fubp1, Fyttd1, Gabpa, Gabra1,
Gabrr2, Gadd45g, Gadd45gip1, Ganc, Gar1, Garin1a, Gas7, Gata6, Gbp4, Gbp7, Gcc2, Gclc, Gcnt1, Gemin2, Gfm1, Gfm2, Gga1, Ggact, Ggct, Ggnbp2, Ggt1, Ggt7, Ghitm, Git2, Gjb1,
Gk5, Gla, Glis3, Glmn, Gls, Glud1, Glul, Gm10715, Gm10717, Gm10719, Gm10720, Gm10722, Gm10800, Gm10840, Gm11168, Gm16253, Gm17067, Gm17087, Gm17093, Gm17332, Gm17349, Gm17364, Gm21738, Gm21992, Gm26965,
Gm28374, Gm29427, Gm42688, Gm43638, Gm49948, Gm5617, Gm6899, Gm8257, Gm9758, Gmeb1, Gmfb, Gmfg, Gna15, Gnaq, Gnat2, Gnb1, Golgb1, Gosr1, Got2, Gpatch2, Gpcpd1, Gpd2, Gpr19, Gpr25, Gpr35,
Gpr37, Gpr63, Gpr65, Gpx2, Gramd1a, Grb2, Grid2, Gripap1, Grk4, Grk5, Grpel2, Gss, Gsta3, Gstm1, Gstm4, Gstt3, Gtf2a1, Gtf2a2, Gtf2e1, Gtf2f1, Gtf2i, Gtf3c6, Gulp1, Gzf1, H1f1,
H2ab1, H2ac11, H2ac13, H2ac15, H2ac20, H2ac22, H2ac23, H2ac25, H2ac4, H2ac6, H2ac7, H2ac8, H2bc18, H2bc21, H2bc22, H2bc4, H2bc7, H2bc9, H3-3a, H3c1, H3c2, H4c1, Hace1, Hand2, Harbi1,
Has2, Hat1, Haus6, Havcr2, Hcfc1, Hcls1, Hcn3, Hectd4, Hemgn, Herc1, Herc2, Hes6, Hexim1, Hexim2, Hgd, Hif1a, Hinfp, Hist1h2ap, Hk1, Hlf, Hltf, Hmgb1, Hmgxb3, Hnf1a, Hnf1b,
Hnrnpa1, Hnrnpab, Hnrnpc, Hnrnph1, Hnrnph2, Hnrnpk, Hnrnpl, Hnrnpul2, Homer3, Hook1, Hopx, Hoxc12, Hpf1, Hps1, Hps3, Hras, Hrob, Hsbp1, Hscb, Hsd11b1, Hsd3b3, Hsd3b7, Hsdl2, Hsp90ab1, Hspa13,
Hspa14, Hspa4, Hspa9, Hvcn1, Hyal3, Hykk, Iapp, Ica1, Idh3g, Ier5, Iffo2, Ifi208, Ifna7, Ifngr1, Ift38, Ift46, Ift80, Ift81, Iftap, Igfbp4, Ighv1-23, Ighv3-3, Ighv5-12-4, Igkv10-96, Igkv14-100,
Igkv3-5, Igkv4-79, Igkv4-81, Igkv8-21, Igkv8-30, Igsf5, Ik, Il1r1, Il1r2, Il1rl2, Il27ra, Il5ra, Ilf2, Ilkap, Immp2l, Immt, Inafm2, Ing4, Ing5, Inip, Ino80c, Inpp1, Insig2, Insm2, Ints10,
Ints4, Ints6, Ints6l, Ip6k1, Ipcef1, Ipo4, Ipo9, Ipp, Iqcb1, Iqch, Irak4, Irgq, Irx2, Isca1, Isg15, Isg20, Isoc2b, Ist1, Itgav, Itgb3bp, Itm2b, Itpkb, Jarid2, Jhy, Jmjd1c,
Jph1, Junb, Kalrn, Kat6a, Kat6b, Katna1, Katnb1, Kbtbd2, Kbtbd3, Kbtbd4, Kcnj1, Kcnk3, Kcnmb2, Kcnq2, Kcnt1, Kctd16, Kctd5, Kdm2b, Kdm3b, Kdm4a, Kdm4d, Kdm5b, Kdm5d, Khsrp, Kif20a,
Kif22, Kif2a, Kif5b, Kif6, Klhdc10, Klhl12, Klhl38, Klrd1, Kmt2e, Kmt5a, Kntc1, Kpna3, Kpna4, Kpna7, Krr1, Krt32, Krtap13-22, Krtap2-20, Krtap20-2, Krtap20-23, Ky, Lamc1, Lamtor1, Lamtor4, Lap3,
Laptm4b, Las1l, Lasp1, Lax1, Lbr, Lcn11, Lcn5, Lcp2, Ldhal6b, Ldhb, Lef1, Lefty1, Lelp1, Lemd3, Letm2, Lgalslb, Lgr4, Lhfpl2, Lilrb4a, Limd2, Lin28b, Lipa, Lipo4, Lipt1, Llgl2,
Lmbr1l, Lmf1, Lnpk, Lonrf1, Lpar4, Lpar6, Lpcat1, Lpp, Lrch4, Lrguk, Lrig2, Lrp6, Lrrc28, Lrrc37, Lrrc3b, Lrrc3c, Lrrc41, Lrrc42, Lrrc56, Lrrc57, Lrrc61, Lrrfip1, Lrrtm4, Lsm14a, Lsm3,
Lsm8, Luc7l2, Ly6g, Ly96, Lypd1, Lyrm1, Lysmd3, Lztr1, Macir, Maea, Magi2, Maml2, Man2a1, Man2c1, Map10, Map2k6, Map2k7, Map4, Marchf7, Marveld1, Maskbp3, Mat2b, Mbd5, Mbnl1, Mbtd1,
Mcm10, Mcmbp, Mcph1, Mdga1, Mdn1, Mecom, Mecr, Med10, Med17, Med30, Mef2c, Mef2d, Mepce, Mest, Met, Mettl14, Mettl22, Mettl25b, Mfap1a, Mfap1b, Mff, Mfsd11, Mfsd6, Mga, Mgat1,
Mgst2, Mia2, Mia3, Micu1, Mier1, Miga2, Mindy1, Mindy3, Mipol1, Mitd1, Mkln1, Mkrn3, Mlip, Mmp25, Mms22l, Mob1a, Mob4, Mon1b, Mon2, Morf4l1, Mpc1, Mpdu1, Mpdz, Mplkip, Mpnd,
Mpp3, Mpped1, Mr1, Mreg, Mrfap1, Mrgprb1, Mrnip, Mroh2a, Mrpl18, Mrpl51, Mrpl53, Mrpl9, Mrps12, Mrps15, Mrps18c, Mrps24, Msh3, Mss51, Mtbp, Mtch1, Mtcl1, Mtco2, Mterf3, Mterf4, Mtf2,
Mtfmt, Mtfp1, Mtmr12, Mtpap, Mtus1, Mtx1, Muc4, Mucl2, Mvb12b, Mybbp1a, Mybpc3, Myl12b, Mylk3, Myo16, Myo1b, Myo1g, Myo6, Myom2, Myrip, Naa11, Naa38, Naaa, Nab1, Nadk2, Nagk,
Nap1l3, Nasp, Nat8f1, Nbeal1, Nbr1, Ncapg, Ncapg2, Ncaph, Nck1, Nckap1, Nckap1l, Ncoa4, Ndel1, Ndor1, Ndst4, Ndufa13, Ndufa2, Ndufa6, Ndufb2, Ndufb4, Ndufb7, Ndufb8, Ndufs8, Nedd9, Neil1,
Neil3, Nek10, Nek9, Nelfa, Nemp1, Neurod6, Nfasc, Nfatc2, Nfatc3, Nfia, Nfrkb, Nfya, Ngb, Ngdn, Nhlrc2, Nhlrc3, Nicn1, Nit1, Nkapl, Nkx2-4, Nlrp9c, Nmi, Nms, Nmt1, Noazfp,
Nol4, Nop14, Nop56, Nosip, Npepps, Npm1, Npy6r, Nr1h2, Nr2f1, Nrf1, Nrg1, Nrip1, Nrros, Nsd2, Nsf, Nsmaf, Nsrp1, Nsun4, Nsun6, Nt5dc1, Ntan1, Ntmt1, Nubpl, Nucb1, Nudcd2,
Nudt12, Nudt9, Nuf2, Nufip2, Nup160, Nup214, Nup43, Nusap1, Nxf2, Nxt2, Oas2, Oasl1, Oaz3, Ogdh, Ogt, Olig3, Omg, Opn3, Or10d3, Or10g7, Or12k5, Or13a28, Or13g1, Or13p8, Or1l4b,
Or2ag1b, Or2r2, Or2r3, Or2y1, Or4c110, Or4c115, Or4c125, Or4c126, Or4k15b, Or4p20, Or51f1d, Or52ac1, Or52d1, Or52r1c, Or52z12, Or5ac21, Or5ak24, Or5as1, Or5d14, Or5d16, Or5d40, Or5m3, Or5m9, Or5p76, Or6b3,
Or6b9, Or6c201, Or6c2b, Or8b35, Or8b43, Or8c10, Or8d6, Or8g37, Or8g52, Or8k40, Or8s8, Or9a4, Or9i1b, Orai1, Orc4, Os9, Osbpl10, Osbpl5, Osbpl7, Otud1, Ovgp1, Oxa1l, Oxsm, P3h1, P3h2,
P4ha2, Pabir1, Pabpc1l, Pabpn1, Pagr1b, Paip2, Pak3, Pakap, Palld, Pam, Pank2, Pank3, Pard3, Parp6, Parvg, Patj, Patl1, Paxip1, Pbx1, Pcca, Pccb, Pcdha2, Pcdhb10, Pcdhb18, Pcdhb21,
Pcdhb22, Pcdhga2, Pcdhga7, Pcdhga8, Pcf11, Pcif1, Pcmtd1, Pcsk6, Pdcd7, Pde10a, Pde11a, Pde12, Pde3b, Pde4b, Pde4dip, Pdk3, Pdxdc1, Peak1, Peg3, Pemt, Per1, Pex11a, Pex11b, Pex12, Pex5,
Pfkfb2, Pfkl, Pfn2, Pgam1, Pgam5, Pglyrp3, Pgpep1l, Pgs1, Phactr3, Phf10, Phf14, Phf19, Phf21a, Phf6, Phip, Phkg2, Phlpp1, Phlpp2, Phrf1, Pi15, Pi4kb, Pigb, Pigc, Pigg, Pigh,
Pigm, Pigu, Pik3ip1, Pik3r1, Pik3r3, Pip5k1a, Pitpna, Pitpnc1, Pitpnm2, Pkd1, Pkig, Pkn1, Pkn2, Pknox1, Pkp4, Pla1a, Pla2g4b, Pla2g6, Pla2r1, Plb1, Plbd1, Plch2, Plcl1, Plec, Plekha5,
Plekha7, Plekhb2, Plekhg2, Plpbp, Plpp2, Pls1, Plscr4, Plscr5, Pm20d2, Pmch, Pmm2, Pmvk, Pnisr, Pnpla8, Pnrc1, Podn, Polg2, Polm, Polr2a, Postn, Pot1a, Ppef2, Ppfia1, Ppih, Ppm1h,
Ppp1r12c, Ppp1r15a, Ppp2r2d, Ppp2r5a, Ppp2r5c, Ppp2r5e, Ppp3ca, Ppp5c, Pramel17, Prcc, Prdm2, Prdx6b, Prelid3a, Prep, Prex2, Prickle2, Prim2, Prkacb, Prkag1, Prkag2, Prkar1a, Prkcd, Prkrip1, Prl6a1, Prlhr,
Prmt7, Prnd, Prokr2, Prorp, Prpf3, Prpf4, Prr32, Prrg2, Prss16, Prss45, Prss48, Psd4, Psg19, Psma3, Psma6, Psmc3, Psmd11, Psmd13, Psmd14, Psmd4, Psme3, Psme4, Psmf1, Ptbp2, Ptbp3,
Pten, Ptgr2, Ptk2b, Ptma, Ptpn11, Ptpn3, Ptpn4, Ptpn6, Ptprc, Ptprd, Puf60, Pum2, Pxmp4, Pycr2, Pygl, Pym1, Qars1, Qrich2, Qtman, Qtrt2, R3hcc1l, R3hdm1, R3hdm2, Rab12, Rab13,
Rab14, Rab15, Rab27a, Rab32, Rab33b, Rab3gap1, Rab3il1, Rab43, Rab4a, Rab5b, Rabepk, Rabgap1l, Rad51, Raf1, Rag2, Ralgapa2, Ralgps1, Ralgps2, Ramacl, Ranbp6, Rap1a, Rapgef2, Rapgef3, Rasa1, Rasa2,
Rasgef1b, Rassf4, Rb1, Rbbp6, Rbfox1, Rbl2, Rbm14, Rbm15b, Rbm26, Rbm27, Rbm28, Rbm39, Rbm48, Rbm4b, Rbm5, Rbm6, Rbms1, Rbmx, Rbp4, Rbsn, Rc3h1, Rc3h2, Rcc1, Rcc2, Rdh12,
Rem1, Rem2, Repin1, Retnlb, Retreg2, Rev3l, Rfc2, Rfesd, Rftn1, Rfx5, Rhobtb1, Rhod, Rhoh, Rhot1, Rilpl2, Rin1, Rin2, Ripk2, Rmi1, Rmnd5b, Rnase4, Rnasel, Rnf123, Rnf125, Rnf135,
Rnf180, Rnf34, Rnf38, Rnf4, Rngtt, Rpa3, Rpap1, Rpf1, Rpgrip1, Rpl10, Rpl13a, Rpl17, Rpl18a, Rpl29, Rpl3, Rpl34, Rpl36a, Rpl37a, Rpl41, Rpl6, Rpl7, Rpl7l1, Rpl8, Rprd1a, Rprd1b,
Rps13, Rps15, Rps15a, Rps2, Rps20, Rps26, Rps27, Rps27l, Rps6, Rps6ka1, Rps6kc1, Rps9, Rptor, Rragd, Rrm1, Rsbn1l, Rsrc1, Rsrc2, Rsrp1, Rsu1, Rtel1, Rtf1, Rtkn2, Rtn1, Rtp3,
S100a7l2, Sacm1l, Samd9l, Samhd1, Sass6, Satb1, Saysd1, Sbds, Sclt1, Scmh1, Scpep1, Sec23a, Sec61a1, Sel1l, Selenoh, Selenon, Selenop, Selplg, Sema3a, Semg1, Senp2, Septin8, Serinc5, Serpina3a, Serpinb10,
Serpinb11, Serpinb6a, Sesn3, Setd1a, Sf1, Sf3b4, Sfi1, Sfpq, Sfswap, Sft2d1, Sgcg, Sgf29, Sgk1, Sgms1, Sh2d1a, Sh3d19, Sh3gl3, Shmt1, Sidt1, Sidt2, Siglecg, Sir2l1, Sirt5, Six6, Sla,
Sla2, Slc12a5, Slc13a3, Slc14a1, Slc1a5, Slc25a19, Slc25a30, Slc25a51, Slc27a3, Slc27a5, Slc2a13, Slc2a3, Slc31a2, Slc35a5, Slc35b3, Slc35e2, Slc37a2, Slc38a10, Slc38a2, Slc38a9, Slc39a11, Slc3a2, Slc41a2, Slc41a3, Slc44a1,
Slc4a1ap, Slc4a8, Slc5a2, Slc60a2c, Slc66a2, Slc6a12, Slc7a12, Slc9b1, Slco2b1, Slco3a1, Slk, Slu7, Smad4, Smarcad1, Smarcal1, Smc4, Smg1, Smg5, Smim14, Smim30, Smim33, Smlr1, Smpd1, Snapc5, Snd1,
Snorc, Snrpa1, Sntb2, Snu13, Snx17, Snx4, Sorl1, Sos2, Sox4, Sp1, Spag9, Spata13, Spata3, Spata31e2, Spata6, Spcs3, Spg11, Spindoc, Spint3, Spint4, Spns3, Spred2, Sptan1, Spz1, Srd5a3,
Srek1ip1, Srfbp1, Srgn, Sri, Srp72, Srpk2, Srrt, Srsf10, Srsf11, Srsf2, Srsf5, Srsf7, Srsf9, Ssc4d, Ssh2, Ssmem1, Ssr4, St7l, St8sia4, Stag2, Stard13, Stard3nl, Stat3, Stat5a, Steap2,
Steap3, Stip1, Stk26, Stpg3, Strip1, Strn3, Strn4, Stxbp2, Sucla2, Suclg1, Sugct, Sult3a2, Sun1, Supt7l, Supv3l1, Susd3, Sval2, Svil, Sybu, Syngr4, Synj2, Synj2bp, Synpo2l, Synrg, Sys1,
Syt11, Syvn1, Tac1, Taf4, Tafa1, Tafa2, Tank, Taok2, Taok3, Tas2r105, Tas2r124, Tas2r131, Tasor2, Tax1bp1, Tbc1d10b, Tbc1d8b, Tbccd1, Tbp, Tcaf1, Tcf12, Tcf3, Tcf4, Tdh, Tec, Tecr,
Tefm, Telo2, Tent4a, Terf2, Tex10, Tex38, Tfap2d, Tfap4, Tgif1, Tgm6, Tgoln1, Thap2, Thbs3, Thg1l, Thoc3, Thrb, Thsd4, Thsd7a, Thsd7b, Tiam1, Timcc, Timm13, Timm17a, Timmdc1, Tjap1,
Tlcd1, Tle1, Tle4, Tlk2, Tm4sf20, Tmbim6, Tmco4, Tmco5a, Tmem106a, Tmem106b, Tmem106c, Tmem131, Tmem131l, Tmem132b, Tmem140, Tmem143, Tmem18, Tmem182, Tmem19, Tmem217b, Tmem242, Tmem248, Tmem252, Tmem258, Tmem33,
Tmem41b, Tmem45a, Tmem62, Tmem63b, Tmem63c, Tmem67, Tmem68, Tmem69, Tmem71, Tmod1, Tmod4, Tmprss11f, Tmprss11g, Tmsb15b1, Tmsb15l, Tmt1a, Tmtc4, Tmx1, Tmx3, Tmx4, Tnfaip8, Tnfrsf11a, Tnfrsf13b, Tnfrsf19, Tnfrsf26,
Tnfsf10, Tnip1, Tnks2, Tob1, Tob2, Tom1l2, Top2b, Topors, Tor1aip1, Tor1aip2, Tor1b, Tpd52l2, Tph1, Tpm3, Tpo, Tpr, Tprkb, Traf2, Traf3ip3, Traf7, Traj47, Traj58, Trak2, Trappc2b, Trappc9,
Trav14-3, Trbj2-1, Trbv19, Trf, Trim12c, Trim17, Trim55, Trim56, Trim60, Trip12, Trmt1, Trmt112, Trp53bp1, Trpa1, Trpm8, Trpv2, Tsc22d4, Tsga10, Tshr, Tspan12, Tspan14, Tspan4, Tspyl1, Tspyl4, Tssk6,
Ttc33, Ttc39a, Ttc39d, Ttc5, Ttc9c, Tuba1a, Tuba4a, Tubb4b, Tubgcp3, Tulp4, Twf1, Txlng, Txndc9, Txnip, U2af2, U2surp, Uap1, Uba6, Ubac1, Ubac2, Ubald1, Ubash3a, Ubb, Ube2d1, Ube2e3,
Ube2g2, Ube2q2l, Ube2t, Ube2v1, Ube2v2, Ube2w, Ube3a, Ube3d, Ubfd1, Ubl3, Ubl5, Ublcp1, Ubr2, Ubxn1, Ubxn2b, Ugcg, Uggt1, Ulk2, Ulk4, Umad1, Umps, Unc13b, Uqcc4, Uqcr10, Uqcrh,
Uros, Usf2, Usf3, Usp13, Usp21, Usp25, Usp3, Usp33, Usp37, Usp38, Usp48, Usp5, Usp53, Usp54, Uspl1, Utp14a, Utp25, Vgll4, Vipas39, Vmn1r193, Vmn1r197, Vmn1r211, Vmn1r218, Vmn2r100, Vmn2r105,
Vmn2r11, Vmn2r116, Vmn2r65, Vps13d, Vps18, Vps26b, Vps28, Vps37c, Vps41, Vps4b, Vps8, Vsig10, Vwf, Washc4, Wbp11, Wdfy1, Wdr1, Wdr17, Wdr26, Wdr47, Wdr53, Wdr7, Wdr72, Wdr76, Wdr82,
Wdr89, Wdr90, Wdsub1, Wfdc18, Wfs1, Wif1, Wipf2, Wnk1, Wrap53, Wtap, Wtip, Wwp2, Xab2, Xpc, Xrcc6, Xrn2, Xxylt1, Yeats4, Yif1b, Zap70, Zbtb11, Zbtb24, Zbtb37, Zbtb39, Zbtb40,
Zbtb7a, Zc3h14, Zc3h15, Zc3hav1, Zc3hc1, Zcchc7, Zcchc8, Zcwpw1, Zfand3, Zfas1, Zfat, Zfc3h1, Zfp1006, Zfp106, Zfp110, Zfp157, Zfp189, Zfp202, Zfp251, Zfp260, Zfp263, Zfp266, Zfp27, Zfp276, Zfp280b,
Zfp287, Zfp322a, Zfp35, Zfp354a, Zfp385b, Zfp386, Zfp397, Zfp407, Zfp408, Zfp41, Zfp423, Zfp472, Zfp51, Zfp512, Zfp512b, Zfp513, Zfp526, Zfp53, Zfp595, Zfp607b, Zfp609, Zfp617, Zfp62, Zfp622, Zfp639,
Zfp647, Zfp661, Zfp663, Zfp69, Zfp712, Zfp738, Zfp764l1, Zfp784, Zfp788, Zfp81, Zfp865, Zfp87, Zfp935, Zfp942, Zfp943, Zfp950, Zfp963, Zfp975, Zfpl1, Zgpat, Zgrf1, Zic4, Zmat2, Zmpste24, Zmym6,
Zmynd12, Zmynd19, Zmynd8, Znfx1, Zpbp2, Zscan21, Zswim4
